Abnormal Thrombosis MP:0005048
Mus musculus, Enrichr library MGI Mammalian Phenotype Level 4 2024

Set type: genes associated with a phenotype
Resource: http://www.informatics.jax.org/

Genes (28):
Lat, Tfpi, Epcam, Fermt3, Adamts13, Serpinc1, Hmox1, F5, Ahr, Pdlim7, Itgb3, Plg, Pdlim1, Flna, Stim1, Smad6, Ptgs2, Cd40lg, Plau, Spta1, Wrn, Fgg, F3, Ctsd, Fshr,
Cfh, P3h2, Pros1
